# cingulate gyrus, retrosplenial part, right, superior bank of gyrus

Organism: Homo sapiens
Source: Harmonizome dataset Allen Brain Atlas Adult Human Brain Tissue Gene Expression Profiles
Set type: tissue
Association: gene-tissue associations by differential expression of gene across tissues
Measurement: gene expression by microarray

High expression (965):
ZSCAN10, VCX3A, PRG3, TRIM35, KRTAP1-4, BORCS8-MEF2B, HMGB3P24, SLC34A1, CYP4F2, TNFRSF4, CELA1, CBX6, TNK2, PNPLA7, OR4A47, CD164L2, DOK2, ABCF1, KRTAP12-2, HLF, IQGAP3, TBKBP1, SCGB2B2, NEUROG1, ZFP64,
LOC393078, AMDHD2, LOC645181, FLJ22184, CDHR2, HMMR, PLN, CTSG, RGP1, FXYD7, ARHGAP39, SBF1, CGAS, LINC00852, OR7G2, ARHGAP11A, PF4, GPR153, USP27X-DT, SUPT20HL1, UTS2R, PCARE, PIP5K1P1, FIMP1, KRTAP4-4,
KRTAP21-1, CCR3, FRMD4A, NKD2, IER5, LOC100286895, PNPLA6, ENSAP3, TRARG1, P2RY8, FAM24A, KRTAP5-3, CDX1, LOC440792, DRD4, ZNF205, ACTG2, SAPCD2, MYADML, FNDC11, OPN1LW, UBQLNL, GAST, TTTY4B, DNLZ,
LOC407835, LINC00957, HDAC11, XAGE3, SLAMF8, OR6V1, PFKL, KRTAP6-2, OGFR, APOL4, KRTAP10-11, BNIP3, IGSF23, LOC100130264, KLK12, LINC00847, UBL4A, GSC2, PDE4C, CACNA1B, LOC727916, TEX56P, LBX1, PI3, FGF22,
HMGB3P30, PEX10, WFDC12, SOX8, VPS13D, LOC100132644, MIR600HG, MSGN1, RNF183, BIN1, KRTAP4-1, MYH11, CDC42EP5, TMEM250, SMARCC2, NPW, RSPH14, CPZ, SPAM1, UCN3, DUX4L15, LRG1, SNRPC, LRP3, TMEM105,
KRTAP5-6, OR2M3, OR2G6, TMEM253, TPRX1, GAS2L2, FUT6, SERTAD3, MMP23A, RHPN1, GP9, NXNL1, OR4C15, IFITM5, MSX1, HPS6, LPAR2, GGNBP1, GPR15, DES, PYDC2, HCAR2, C1QL4, FLJ11292, EXOC7,
LY6G6C, LOC440895, MARVELD3, HES7, SPRY4, F9, ADORA2A-AS1, RTL3, TMEM151A, OR4D10, PRSS42P, SPMIP3, PRSS56, MAPK15, LCE3A, LOC554207, SCARA5, LMTK1, TMEM94, NKX2-5, GH2, TMEM179, GABRP, CRACR2B, NCF4,
FGF8, KIRREL3-AS3, SYCN, CBX7, TTLL13, ACTN3, SYP, LCE5A, STARD3, RHBDL1, AP1M2, SGTA, LBX2-AS1, B4GALT2, SCYL1, KRTAP10-8, PSMD2, PWP2, PIGQ, MOSMO, C16orf95, YIPF2, F8A1, RUSF1, NKX2-6,
TNFRSF14, XRCC6P5, WDR25, DNAJB2, SMIM22, HAGHL, CD28, HDDC3, LOC392352, PSD4, ARHGAP33, DIO3, SOBP, MGC16025, P2RX2, LRCH4, SLAMF1, KLHL29, S1PR4, LINC00663, SYNPO2L, MED29, SBNO2, LOC100130856, SLC6A19,
CRHR2, OR7C2, PROKR2, ANKRD16, WFIKKN1, SPPL2B, KRTAP5-7, GPR148, GPR37, LRRC15, HOXC12, SLC4A1, ABCA2, LOC390282, NEURL3, FRMD8, TNFRSF8, LOC650157, DAG1, TTBK1, IMPDH1, C19orf73, CCR9, ZC3H12D, STARD5,
CFAP20DC, ZGPAT, KCNK6, OR52K2, TMEM53, MPP2, ZDHHC11, ATP6V1E2, UPK3A, DCTN1, NACC1, PARP4, KRTAP21-2, ILDR1, CHMP6, ZNF414, SUN2, SLC5A2, AMOTL2, SPEM1, EXOC3L2, PGBD1, CDH16, ACTA2, SYNPO,
BTBD19, KRTAP2-3, NDST2, ARMC6, SLC29A4P1, LOC643438, SSU72P1, CTAG1B, SMUG1, OR6X1, MFSD12, PHOX2A, KIF19, CYAT1, ALDOA, SFTPB, CSHL1, ZNF837, ZNF648, PRSS45P, MCRIP1, P2RX6P, SLC6A8, TSHB, CTSB,
AP1B1, POM121L1P, IGSF8, COQ4, FBXO10, C22orf39, FUT5, SLC35H1, PLAAT5, NPAS1, C22orf46P, CIMIP7, SLC25A45, ENTPD2, NPR1, TANGO6, KRTAP10-6, KRTAP10-9, PLA2G6, B3GNT9, FFAR1, NT5C1A, LOC254028, OR5B17, ZBTB22,
TARM1, HELB, PGAP3, PARP10, GPR137, DPPA5, LOC613038, GALR3, HHAT, TSR1, IL17RC, SCRT2, ISLR, LIF, LOC100132304, NPLOC4, ASB18, HOXD9, GNRH2, DCANP1, MYPOP, HOXC4, FSCN2, SHKBP1, MYL5,
REEP6, SIGLEC7, P2RX6, LOC729739, NECAB1, PRR18, SERHL, MGAT1, C20orf181, CEBPA-DT, B3GALT6, SLC39A5, PNMA6A, AGMO, KRTAP6-3, JAG2, INE1, OXLD1, CXCL5, EHD2, DBH, TECPR1, GANAB, SCO2, CYP2B6,
LRRC37A16P, FECH, PELP1, OCEL1, RHO, GAMT, RBPMS2, CRB2, DMAC2, PTGER1, PIGO, GEMIN7, XPO6, OR14C36, EPN1, NPBWR2, ZNG1F, D2HGDH, MORF4, A4GALT, CAPNS2, AANAT, PIN4P1, SET, LOC100131582,
SEPTIN7P2, SIRPB1, GALNS, OLIG3, LOC100289290, TBX21, MYO5BP2, ESS2, ROBO3, KCNH4, GOLGA6L1, UMODL1-AS1, RHBDF2, SARS2, FBF1, ALDH3A1, BMP8B, KRTAP19-1, MFSD6L, WNK4, RNF44, PHLDB3, CERCAM, NKX1-2, TRIM49B,
BPNT1, OR2V2, NPBWR1, KRTAP10-2, SERINC3, FBXO40, TTLL12, PMPCA, RIPK3, CCDC116, CYP1A1, EMILIN3, SLC52A1, COASY, CYBC1, PGD, LOC402644, ARHGAP1, PGAM1P5, PIP5K1C, WWC2-AS2, PCDHB3, MPV17L2, LOC439951, PXMP4,
RCN3, PLA2G4C, BRSK2, CYP2A13, MUC5AC, NKX6-3, TNNC2, SECTM1, LGI4, DYRK1B, OSBPL7, TPT1P8, BEAN1, ANAPC5, XPC, CSF3R, CIRBP-AS1, H3C12, MYH7B, LOC644083, HBM, SHANK2-AS3, ACBD4, FCN3, TNP2,
TPX2, RASIP1, SCN10A, NLRC5, ASTN2, CMIP, ZFR2, ADAMTS14, ZMIZ2, LAX1, LINC03042, FITM1, PDE8B, LOC100130987, COL6A2, ADAM8, DRD3, SKIC2, GTF3C1, OR8J1, TAT, THEM6, THTPA, DBNL, FTHL17,
GPR15LG, HOXB9, GFRA4, ZDHHC8, CCL3, ATAT1, LOC100287590, ZNF395, COG8, SPATA2L, TONSL, C1QTNF6, PPOX, MYCN, CGB2, MAD1L1, TBC1D2, ULBP1, CSNK1E, LTB4R, AGAP3, GLYATL1P4, FOXE1, SIGLEC6, GTPBP6,
PRR11, KRT7, PDE6B, CT47A11, FLJ38668, LOC653602, SERTM1, KY, RER1, PTPN1, GPAA1, TFAP2C, PLAAT2, ZNF598, ATP13A1, CEP170B, ZNF737, GPR20, COL26A1, TTC36, LOC642661, FGFBP1, CD300C, AP4M1, OR10Q1,
SUFU, HGS, FTH1P20, VAMP2, ACKR5, OCLM, PLEKHG6, EIF1P3, GOLGA2P7, RUVBL2, RANGAP1, MTA1, ZBTB16, EXD3, ZNF787, ZNF775, FMO1, COL20A1, PSCA, GBF1, TMED1, FATE1, ATP5PDP3, CABP2, SYNGR2,
TATDN2, KYAT1, CBY3, UBQLN4, TUBA3C, IL2RB, SPHK1, ERICH1, MYH14, CHCHD2P6, EXOSC6, IRGC, DAPK3, ASB2, TMEM235, LPAR5, PSORS1C2, HNRNPUL2, ANKRD65, KRTAP10-5, LINC01556, CFAP65, ZNF99, TMEM161A, TSPO2,
RABL2A, MYOD1, RGMA, DIO3OS, CIBAR1P2, RXRA, HAPLN3, LOC100288570, NCR3, SIRT3, FUT9, CNN2, CLCN7, ZBED3, EEF1A2, VSIG2, SETSIP, BARX1, TPT1P13, MYO15B, LCE2D, GPR31, KRTAP2-4, LY6D, NRSN2,
ECE1, SEPTIN7, NMBR, LOC100128164, APH1A, AKR1B10P1, ANKRD33B, MCOLN1, NCBP2AS2, CCDC178, FAM86DP, RREB1, REEP4, TAGLN, ZBTB7C, UBA5, KRTAP6-1, SERHL2, FTH1P14, TRPC4AP, TBCD, KRTAP20-1, MEGF8, LOC644794, ZNF319,
HNF4A, LINC00029, ZSCAN1, AGPAT4-IT1, P2RY6, CELA2A, H3C11, P2RY11, PDCD11, NFKBIB, GIPC1, KREMEN2, FOXD4, GAS2L1P2, ZGRF1, MGC34800, UBE2Z, OPN1MW, LOC284825, BPIFB2, BCKDK, SPINK9, KRT8, TTYH2, TCP1P3,
SHPK, ICAM4, SLC29A3, CFL1P1, KLHL17, LAGE3, CLDN14, HOXC5, LTBP2, SLURP1, PKIG, F2RL3, PPP1R11, MYLIP, NTMT1, DEFB115, POU2F3, RAB40C, RNF113B, PRSS33, SCGB3A2, ZNF324, RRP1, DHH, ADPRS,
RNF220, CDC37, GRIN3B, KNOP1, LSP1, ABCB8, CR2, SLIRP-OT1, LOC729887, RBM19, AGRN, FAM163A, SLX1A, NDEL1, CD22, POGK, KLC2, ALG1, MATN1-AS1, LOC100132977, MRPS24, NHSL3, SH3GLB2, PHKG2, FBLN7,
USP20, KCNS1, ZACN, LCN15, TSC22D1, ALPG, TSPYL3, EHBP1L1, PLEKHA1, SMIM24, LOC389033, CCL3L1, ROR2, CAND2, NDUFB4, ZBTB8OSP1, G6PC1, MFSD2B, EVI5L, KXD1, KRTAP26-1, CERS4, CLUL1, CYP4F12, CRY2,
UNC5A, GPR119, MFGE8, NKIRAS2, DIRAS1, MIB2, OPN4, CAD, NQO2, PCYT2, LMX1B, ACP3, PAGE1, SLC33A2, SYNGR3, C12orf43, GDF5, CTDP1, LINC00938, MAPK13, SEPHS1P4, CEBPB, GIP, MRPS7, LOC100132356,
WFDC8, SNHG20, KATNB1, TMPRSS9, KRTAP20-3, GPR161, HIF1AN, DCHS1, PHGR1, IPO13, DHRS4L2, HHATL, TSR3, HSD17B3, C20orf144, POMGNT1, INF2, GPR78, RPS10P7, AIFM3, SLC2A4RG, GUCA2A, PRDM11, LOC388692, ANKRD40CL,
MRPL38, ANKRD11, KCNK7, TTLL3, NIT1, FAHD2A, CTU1, VASN, SLC25A53, CENPB, ARID5A, FCHO1, ADH1C, ATP6V0E2, TMEM252, RTL10, FBXW4P1, IRAG1-AS1, SPSB4, VPS18, LOC100131170, LOC400553, TOLLIP, TNFSF9, HCAR3,
HLA-L, KIAA1755, LOC339352, MC3R, FFAR4, NAA80, PSRC1, FUOM, SETP10, METTL16, PRR21, ADGRE5, B4GALT4, OTOGL, FOXD2, NHLRC3, IQSEC2, AURKB, EEF1A1P32, TAX1BP3, SLC35C1, STAG3L1, KPNA6, MAP4K2, TMEM8B,
METTL1, SLC35G5, UAP1L1, APLP1, RPS23, EDARADD, RNF40, ANKRD24, CTNS, CCL15, STK25, COX5A, HFE, UGT2B10, FAM238C, GRHPR, ATXN7L3, AARS1, STIP1, RHOBTB3, NFAM1, EFCAB12, SPDYE3, IFNA4, CTF1,
TRIM10, MEN1, FXYD2, TRAM2, PCSK4, CAMKK1, GOLGA6C, FNTA, LOC100287825, DUSP2, ATP6V0C, ID3, PUF60, PLVAP, PEPD, ZC3H8, KLC3, OMP, PIGV, RPL26L1, CLN8, RAPGEF3, TRIP13, SHISA4, FADS3,
EGFL7, THOP1, URGCP, TMEM151B, KRT9, PP14571, COMMD4, KLHDC4, CBLN2, IPPK, INO80B, DAPK2, COL16A1, TMEM102, KRTAP17-1, OPALIN, KLHL33, NTMT2, H2AC1, C11orf86, HMGB3P27, ARPC3P3, NCOR1P1, CTSV, TYMSOS,
CLCA1, RBMXL1, TMEM150B, CDKN2A-AS1, PHLDB1, MAN2C1, TMEM14EP, TMPRSS5, GPR142, CORO7, POM121L9P, PLLP, HES6, GAL3ST1, DTNB, CYB561D2, IKBKG, FOXRED1, ALKBH2, PIN1P1, ANP32CP, DALRD3, ARRDC1-AS1, SCAMP2, FSTL3,
ZBTB48, GMPPB, DACT3, HM13, LYPD2, MUM1, MVD, PIK3R5, VWCE, ZDHHC8BP, ANKK1, OR11A1, OR3A3, FBXO31, S1PR2

Low expression (623):
TIGD7, OSTC, CCNT2, USP10, PYROXD1, OR8S1, ATP10D, HCG27, OR2C1, PSMD5, MSR1, HLCS, SPATS1, KL, SASS6, ZNF438, RIOX1, COL6A5, ZNF589, CSMD2, DNAI1, MARS2, UPF2, LRRC17, GSTA5,
PRUNE1, LOC728673, SLC10A5, DNAH9, LGALS4, IGSF5, CYP2C8, PGGT1B, SGCZ, GAB3, NEDD4, C1GALT1C1, LETM2, ELP4, ANGPT4, LINC00921, BANF1, WBP4, AMDHD1, AK8, CCDC170, CIMAP1B, NCKAP1L, FBXW10, GPATCH2L,
ZNF280C, PROCA1, MIR646HG, TBC1D28, SPCS2, GPX7, PSMA3, RB1, DNTTIP2, SYCP1, BBS9, GMEB2, IKZF1, MCCC2, ZNF860, LOC728637, IL20RB, GTF2B, SHCBP1, LINC00652, SDHCP2, FAM167A-AS1, PLA2G4E, CHAC2, MCU,
IL15, KLHL41, GPN1, TARP, RBM7, COIL, TAF2, PRRG4, GSTCD, DCAF1, FAM221A, ADAM32, FGF7P3, LOC79160, AP3M1, LRRC72, HSPA5, DNAAF1, GLYATL1, HEXA-AS1, CYP4Z2P, RIOK2, TMEM167B, TOPORS, HCG4,
CLTRN, XRN2, CDK8, SGO2, PLA2G1B, UTP20, RP2, INTS12, KLHL9, PECR, HDAC2, PIK3CG, CEPT1, VSIG1, ASF1A, LOC100289026, PRM1, CCNT1, CNNM2, CRTAM, SMC2, ITGAD, POC5, ACVR1, CCT8,
GABPB1, HOXA7, NPAS4, OR1K1, HOXD11, OR8B3, IL17A, F10, PLEKHG4B, GON7, DNAJC13, C20orf203, SAXO2, LRBA, CLEC2B, RBL1, NCBP1, ADAR, ECD, MS4A6E, GPR27, TRPC6, FIGNL1, CAAP1, TRABD2B,
DEFB128, SLC22A20P, NRF1, SNRPD3, ACP1, ALDH18A1, HIC1, METTL14, EPB42, TSPAN2, AUTS2, SH3PXD2B, ATPSCKMT, CPS1, OR4C12, TCN1, ANKRD34B, ITGB1BP2, EXO1, SLC16A4, CCDC73, RAB40A, ALG9, USP49, TRIM13,
SHISA3, FSCN3, CA5A, TCAIM, NEUROG2, CT45A1, TMEM182, CASP3, LOC100131532, FBLIM1, SENP1, LOXHD1, TWIST2, GLB1L2, FRMD3, TDRD5, DEGS1, FMNL3, NLRP4, DPM1, S100A9, LINC00205, C17orf67, CDC37L1, AIRIM,
ONECUT3, GRTP1, RPRD2, ZNF791, PRIM2, CUBN, HTR1D, DDX31, HLTF, LCN9, OR52N4, RNU12-2P, MIR4453HG, LTN1, ZNF157, CT45A6, RCOR3, TRHR, CMKLR2, PRDM10-DT, SCUBE2, SPATA9, BMPR1A, ITPRID1, C15orf62,
MTRES1, CTAGE15, NXF2, TPH2, FRAT2, HCRTR2, NOD2, MMP14, INHBA, ARK2N, LOC284412, REV3L, BCCIP, BEND4, ZNF547, RAB23, NUDT7, EYA3, ZNF705A, SUN3, C2orf66, VTN, NAALADL2, ARMC1, RPS26,
ZNF518B, ASAH1, CNOT1, CHEK1, DMGDH, FBXO3, ABRAXAS1, CDKN2AIP, ZNF623, RSU1, LIX1L, MPHOSPH10, IRAK1BP1, LRTM3, KRT13, OSTCP2, ZNF570, SGMS2, LOX, SHBG, KCTD7, ZNF2, YIPF7, IQCH, PAPOLG,
NCR1, BAG2, CXorf38, CYP3A4, ST7, DARS2, CBL, JCHAIN, ADIPOR1, RNF148, H2AB2, RABL3, AKAP14, CP, SKOR1, LIMD1, OR5T3, SNAP23, SNRPF, CASP5, ZNF875, KANSL1L, ETAA1, PAPOLB, ARL17B,
C10orf62, SNRNP40, PHC1, XKRX, LOC284837, ABCA4, EHD4, IRF2, NUDT6, ELMOD3, TRAM1, ADNP, GCAT, GATA2, CNOT12, DSTYK, RCBTB2, H4C16, UGT2B28, C10orf53, RRAS2, DNAH3, PTPN7, ADAMTS18, MB,
MIA, MAX, SAMD3, CPSF6, PODN, TAS2R4, TRMT1L, ALPK1, DLX6, OC90, ATXN3, TMPPE, DNAJB11, GDAP2, HPD, ZNF284, NTF4, EID3, TDP2, LINC02078, AQR, KIF11, RUNX1-IT1, ACRV1, HAS3,
NR1I3, NAA16, MCL1, EHBP1, SNX13, GDF6, SEC61B, CCNJ, ZBTB40, PSKH2, PATJ, LINC01560, CCNG1, DNAI3, GART, PYM1, PIGN, STEEP1, ZKSCAN3, OR2A5, SACM1L, EAF1, TIGD2, LOC728024, NPAT,
SPESP1, PRR5-ARHGAP8, LOC100507530, CDC73, GPC3, MGC45800, NPY6RP, OR51A7, MTM1, MAML3, LOC401131, BATF, TMTC3, HDDC2, SLC39A9, ACBD3, RAP2C, FBXL13, APOC4, SPATA1, RASSF9, AK7, TMEM87B, ZP1, MIPEP,
ANO9, PCDHB5, FMO3, LRRC3, SBSPON, DEPDC4, UPB1, RFC3, QNG1, PTAR1, NDC1, ARID4A, MASP2, KLHL15, ATF1, USP44, PCDHAC1, CPSF7, CNOT4, CCDC81, LKAAEAR1, MAK16, TOP1P1, TFAM, TBC1D32,
SPINK8, MBL1P, ARFGEF1, LYSMD3, ZNF639, THSD7B, XIST, TSBP1, AMACR, SLC25A16, CLEC1A, TNRC6A, ZNF30, MPZL1, MECP2, TRIM55, AFDN, C8orf48, PAK1IP1, FBXO5, C9orf152, PRODH2, ZFAND6, SCAF4, MRPL1,
ATXN7, CRY1, CD72, NSUN2, GXYLT1, NOBOX, ZNF470, GOLT1B, MARCHF10, CATIP, RETNLB, TOP1P2, TASOR2, RNASE4, ASXL2, C6orf62, ACY3, PKP1, MGAT2, ZNF556, WDR70, CCNP, GABRA6, IL38, COQ2,
ZNF613, CPLANE2, PIGW, CRACR2A, S100A14, ADGRL4, LAMC1, EPHA7, CDH15, ZNF280B, CSN1S1, ADPRH, PNRC2, POLR2K, POFUT1, SLC35A4, MARCHF7, ABCB7, CPS1-IT1, CCDC126, ZNF461, ADCY8, ING4, C15orf40, ZCCHC9,
C9orf43, ZNF41, RALGAPB, ARIH1, CALCB, FLJ45482, LRCH2, AGPAT5, LAPTM4A, ZNF594, CLIC3, CENPK, ZNF143, MAGEA5P, ZNF883, DMC1, LOC729409, LCA5L, CPN1, MMP21, TRMT6, MNX1, SENP8, OVCH1, TTC29,
CBFA2T2, THAP1, ERCC8, RALGAPA1, FERMT3, OR5B21, USP15, PRPF39, TMT1B, ORMDL1, JHY, CXCR1, GFM2, C5AR1, OR2M4, PRDM10, ZNF205-AS1, TTTY10, SLC28A1, ZNF44, TMCO2, TBX6, FKBP7, PCNX4, PDSS2,
UBASH3B, DHX40, PRY2, UBN2, ZNF112, ADH4, ZNF705D, RPP38-DT, BIN2, LOC401913, SNHG14, LINC00239, GMDS, GBP1, PCDHGA1, RIT1, RAI2, LPIN1, TGIF2LY, MTREX, CYP24A1, ZNF845, C2orf15, FUCA1, CEP70,
USP6NL, CCDC15, SEL1L2, COLEC10, MKLN1, C3orf70, NUP153, PAX2, CBX3, ODF2L, SLMAP, TRDN, ARHGEF35, WDR89, PRKG1, TIPIN, NOX5, CXCL8, TXNDC15, CFAP300, ZNF101, SEC31A, EOMES, CDKL4, AZI2,
RSPH4A, FAM216B, FBXL3, PLEKHG7, POLR3E, ARL6IP6, TCF19, RRH, VPS45, ZXDA, RPP38, SLC7A1, PRDM15, NSUN3, SRSF11, LIN28A, SEC24B, LOC389831, RHPN2P1, SNAI2, TMEM267, MDGA1, TMEM167A
